Organism: Homo sapiens
Source: Enrichr library Azimuth 2023
Set type: marker genes of a cell type
Resource: https://azimuth.hubmapconsortium.org/

Genes (9):
CADM2 DCC DSCAM MEIS2 MIR181A1HG RORB RP11-689K5.3 SYT1 ZNF385D

Gene set: Fetal Development-L2-Eye-Amacrine Cells
